Set: PMC7395405 F4
Species: Homo sapiens
Database: Enrichr library PFOCR Pathways 2023
Study: PMC7395405
Set type: genes read from a pathway figure of a published paper
Resource: https://pfocr.wikipathways.org/

Genes (10):
ATG13, EGFR, MTOR, PDK1, PLP2, PTEN, RHEB, STAT3, TSC1, TSC2
